Organism: Homo sapiens
Source: ChEA3 tissue library, fibroblast
Content: genes co-expressed with the factor in samples of this tissue

Co-expressed genes (300):
MYCN, TUBB2B, SALL3, LIN28A, TNFRSF8, VRTN, FGF19, L1TD1, CAMKV, SALL4, CBX2, SEMA6A, TRIM71, IGF2BP1, GLDC, LRRN1, AIF1L, SEPHS1, CXADR, LIN28B, JARID2, TENT5B, RCC2, ZIC3, CECR2,
CRIPTO, N4BP3, CD24, CBLN1, CCDC88C, BEND4, PRDM14, VASH2, ZFP42, FGFR2, NMRK2, SINHCAF, ZSCAN10, DNMT3B, SALL2, CLDN6, GLT1D1, TRIM24, GABRB3, CNMD, KIF26A, IGDCC3, RCOR2, F11R, IQGAP2,
TERF1, USP44, ADD2, ESRP1, RBM47, PRKCQ, SCG3, IL17RD, COBL, PDZD4, KDF1, SYT6, PIM2, TAFA4, FAM169A, LSR, MAL2, SPTBN2, HAS3, ALPL, EPCAM, TBX22, CGNL1, PPP1R1A, TMEM125,
NKAIN1, CNTNAP2, FRAT2, JPH1, VANGL2, PHC1, STK26, TUNAR, POLR3G, CRIP3, RESF1, TC2N, AASS, ARID3B, AP1M2, UGT3A2, ZIC2, SLC7A3, KIF21B, PLEKHG4B, GRID2, PNMA3, KCNK5, SNRPN, PROM1,
TMEM151B, CARD11, AFDN, EPHA1, PROKR1, PALD1, SEMG1, RNF44, NASP, KLHL23, GCNT2, NUDT10, PTPN6, CBLC, RIMS4, KCNQ2, SBK1, FHDC1, TET1, YBX2, CRABP1, PCDH1, FNBP1L, DCAF12L1, LRATD2,
KDR, ZNF423, SMPDL3B, PSIP1, SLC16A1, FOXD3, SORL1, WNK2, CBS, GRIK5, CGN, GPC4, MAP7, GDF3, SIT1, PTPRZ1, KLKB1, FGFBP3, ADGRV1, CACNA1B, MDN1, KCNG3, APELA, PODXL, DSC2,
HOOK1, IGSF9B, NBEAL2, GPRIN2, GAL3ST3, PHF21B, CDH1, CUX2, NODAL, NLN, UNC13A, TDRP, ACVR2B, SPINT1, MBTD1, CTSV, ZNF204P, CHST4, COL26A1, P2RY1, HCN4, PLAAT5, HMGB3, DAZL, LARGE2,
DENND1C, SPSB4, FHIP1A, GALNT17, DSG2, CDC42BPG, TTC9, KLHDC7A, PLA2G3, IGF2BP3, SLC16A9, PCDHA11, COL9A3, CRMP1, PLCH1, CDH3, PROKR2, LHFPL4, PDE7A, WNK3, MEX3A, CALB1, FGFR4, ARHGEF16, LCK,
IGSF9, C13orf42, PRSS8, RP5-862P8.2, NECTIN1, NLGN4X, VWDE, MARCKSL1, TCF15, TJP3, JADE1, MAT1A, STRBP, IGLON5, XKR7, HSD11B2, SOX13, CACNG5, SMARCC1, NLRP2, LPCAT1, USP9X, CDX4, NXPH2, FZD3,
WSCD1, CLDN7, EPHX3, GRIP1, GJA1, SP5, CHD7, RP11-92C4.4, HMGCR, PREX2, KDM1A, SEMA4D, ARHGAP45, TRIM28, NALF2, JPH3, ANKRD18CP, RP11-255H23.2, GRB7, CELSR3, FGF4, CYP2S1, CACNA2D2, GALNT8, RAB11FIP4,
UNG, PRKX, BNIP3P9, RP11-329A14.2, EPB41L4B, ERBB2, NMU, UGP2, PRSS45P, USP28, CACHD1, SOX2, SET, ST6GAL1, ZDHHC22, PPP1R16B, NANOGP2, CRYGEP, FBN3, RIMS3, DUSP16, PALM3, RAB15, RPS6KA1, BEND3,
CCM2L, NANOG, HTR7, EPB41, LLGL2, CYYR1, HSP90AB1, PATZ1, RP3-406A7.1, VN1R51P, SYT3, MYO5C, TEAD2, B3GNT7, ANOS1, ARHGAP4, BCL9, CCNB1IP1, ENTREP1, FRAS1, GABRQ, PLP1, DEPDC1B, KLHL4, LINGO1

Transcription factor: NKX1-2 (NK1 homeobox 2)
